Gene list: SQ1_LUNG
Species: Homo sapiens
Database: Harmonizome dataset CCLE Cell Line Proteomics
Description: Lung Squamous Cell Carcinoma cell line (Cancer Cell Line Encyclopedia)
Link: https://depmap.org/portal/cell_line/SQ1_LUNG
Set type: cell line
Association: gene-cell line associations by differential expression of genes across cell lines
Measurement: protein expression by mass spectrometry

Genes (319):
PDCL KATNAL1 RAB3D AIRIM DNMT3A IRF3 RAB6B ESD PLEC MTX3 TP53I11 AP3S2 ARL5B ITPKC DBR1 PGAP6 CDK5 NCKAP1L KGD4 PDXDC1 RMI1 ATG13 SFMBT1 SMAD9 WDFY3
ABRACL PLEKHF1 COL18A1 PHAF1 PEDS1 ZWILCH RNF17 CASKIN1 PSMD6 PEAK1 UNC13B ACTN1 TENT4A CCL14 PHGDH TRAM2 EIF3J R3HCC1 MCM7 LIAS DES SMC2 CARD16 ADO CLIP1
ATAD5 PPM1F GBP4 UNC5B PRKACB MME PCF11 DYNLT1 POMGNT2 ART4 FHL3 RAB18 GNAS TCERG1 GNL3 BTF3L4 GTF2B MAP9 UAP1L1 VSIG10 SSNA1 SUSD5 RACGAP1 ADH5 RBM25
PAXIP1 KANK2 DNAJC15 ANLN SNX9 UTP3 NUMB DCTN1 VPS28 MICAL1 MIMS2 FBXO5 SS18 TSR1 HDGFL2 CCDC117 RHBDD1 CSNK1E AKAP8L APOB ATG4C SDHB PSMD12 ACOT4 C19orf53
NRBP1 TNNI3K EIF4A2 FIP1L1 TASOR HSPH1 SYNJ1 USP38 DENND4A RRAS ZMIZ1 ZNF580 DPY30 PEX5 FAM177A1 RMI2 DENND1A PRPF40B MYL6B ANK3 TNS1 HAUS7 SLC35F6 LRIG2 MGMT
GPBP1L1 PATZ1 NCDN ZC3H3 CTNNAL1 PLEKHO2 SLC5A6 CTSF TTC28 FAM234A POLG BRD2 CARD11 IGSF3 SAV1 VSIR UBE2K IQSEC2 MYBBP1A WDR5 FGFR2 AS3MT DEPDC1B CEP135 POLR2B
PPP3R1 SEMA3B HABP4 MIS12 OGDH RCAN1 SORL1 B3GLCT KIAA0586 FAM117B STK17B ISG15 FAM174A BCL9L HNRNPUL1 SIAH2 THBD HECTD1 LSM14B SP140 MINPP1 PWP1 CCDC120 CYP20A1 UQCRC2
MICOS13 DUSP12 ACVR1B SCD DNAJB11 GADD45GIP1 NEIL2 TBC1D7 RPS9 ADAMTS1 SULT1A3 TRO TAB1 SEM1 YIF1B RTF2 RBKS PLP2 TBC1D10A STT3A OARD1 TCF12 PHF21A WWC1 TRNT1
PARG PYCR3 LYZ STUB1 FRRS1 MRPL43 ANXA8 MFF KIF3C TPMT MOCOS C3 EFHD2 TDRD3 LETM1 TPM3 MUC16 TTI1 SNRPA1 ROCK2 DIDO1 MRFAP1 HECTD4 OTUD4 MRPL18
BNIP2 LYSMD1 BAK1 TFAM SYP INTS1 SRSF3 HSPA14 CCDC82 SLC6A8 INPP5D SAP30BP TFAP2C ZFR IQSEC1 ALDH1A3 DVL1 DYNC2H1 GOLGA4 NEDD4 SKIC2 RAD21 WDR89 LARP1 RANBP9
ADCY9 CAB39 EIF2B4 PFKM TRAPPC13 KBTBD11 ANP32B IDH2 RAB29 TOPORS RABL3 SCAND1 MIOS KRI1 CREG1 ZGPAT PLEKHA5 GLE1 P3H4 TRPC1 MFAP3 CCDC22 CAAP1 IKZF4 GPD1L
TATDN3 C7orf25 ABL1 POLR2C C1orf198 PITHD1 TAF5 B3GNT2 MT1L IKBIP EIF5A GBA1 SHOC2 PANX1 TUBA1C FNTB CCT2 SH3GLB2 RBBP9 ARL1 KRT6B TCAF1 ARHGAP15 DAB2 TUT7
BHLHE40 SORD H2BC14 VIL1 BDH2 IK TANC1 ARRDC1 OTUD7B RHOC CCDC175 RPL13 LRP6 UBE2Q1 ITPKA ZNF687 TXNL1 BAZ2B DDX6
